# PMC5364060-NIHMS808256-supplement-supp table1.xlsx-LS Pathways Up - Genes-Epithelial Mesenchymal Transition

Organism: Homo sapiens
Source: Enrichr library Rummagene signatures
Set type: gene sets mined from supplementary tables of open-access papers
Resource: https://rummagene.com/

Labelled up (70):
- TAGLN (transgelin)
- DPYSL3 (dihydropyrimidinase like 3)
- DST (dystonin)
- WIPF1 (WAS/WASL interacting protein family member 1)
- TNC (tenascin C)
- THY1 (Thy-1 cell surface antigen)
- CDH6 (cadherin 6)
- PCOLCE2 (procollagen C-endopeptidase enhancer 2)
- IGFBP2 (insulin like growth factor binding protein 2)
- SDC4 (syndecan 4)
- GEM (GTP binding protein overexpressed in skeletal muscle)
- AREG (amphiregulin)
- SPARC (secreted protein acidic and cysteine rich)
- TNFAIP3 (TNF alpha induced protein 3)
- SERPINE2 (serpin family E member 2)
- ECM2 (extracellular matrix protein 2)
- PVR (PVR cell adhesion molecule)
- TNFRSF11B (TNF receptor superfamily member 11b)
- ADAM12 (ADAM metallopeptidase domain 12)
- SFRP4 (secreted frizzled related protein 4)
- PFN2 (profilin 2)
- COL6A3 (collagen type VI alpha 3 chain)
- NOTCH2 (notch receptor 2)
- CAPG (capping actin protein, gelsolin like)
- ITGB3 (integrin subunit beta 3)
- VIM (vimentin)
- IL15 (interleukin 15)
- IL6 (interleukin 6)
- COL7A1 (collagen type VII alpha 1 chain)
- GJA1 (gap junction protein alpha 1)
- HTRA1 (HtrA serine peptidase 1)
- SGCD (sarcoglycan delta)
- JUN (Jun proto-oncogene, AP-1 transcription factor subunit)
- COL16A1 (collagen type XVI alpha 1 chain)
- GAS1 (growth arrest specific 1)
- SERPINH1 (serpin family H member 1)
- ITGAV (integrin subunit alpha V)
- FMOD (fibromodulin)
- FN1 (fibronectin 1)
- PRRX1 (paired related homeobox 1)
- LGALS1 (galectin 1)
- GLIPR1 (GLI pathogenesis related 1)
- GADD45A (growth arrest and DNA damage inducible alpha)
- COL5A2 (collagen type V alpha 2 chain)
- LAMC2 (laminin subunit gamma 2)
- FBLN5 (fibulin 5)
- NT5E (5'-nucleotidase ecto)
- PDLIM4 (PDZ and LIM domain 4)
- PDGFRB (platelet derived growth factor receptor beta)
- VEGFC (vascular endothelial growth factor C)
- CRLF1 (cytokine receptor like factor 1)
- COL1A1 (collagen type I alpha 1 chain)
- ITGB5 (integrin subunit beta 5)
- DCN (decorin)
- DAB2 (DAB adaptor protein 2)
- MMP2 (matrix metallopeptidase 2)
- SLC6A8 (solute carrier family 6 member 8)
- FLNA (filamin A)
- LAMA2 (laminin subunit alpha 2)
- VCAM1 (vascular cell adhesion molecule 1)
- SLIT2 (slit guidance ligand 2)
- EMP3 (epithelial membrane protein 3 (MAM blood group))
- APLP1 (amyloid beta precursor like protein 1)
- TGFBR3 (transforming growth factor beta receptor 3)
- COL5A1 (collagen type V alpha 1 chain)
- FBN1 (fibrillin 1)
- ENO2 (enolase 2)
- FAS (Fas cell surface death receptor)
- ABI3BP (ABI family member 3 binding protein)
- TGM2 (transglutaminase 2)

Study: PMC5364060
